TBX2 (Homo sapiens): relations recorded in MSigDB transcription factor motif sets

TBX2 has its expression controlled by CREB1; EGR4; FOXA2; GTF3A; HNF1A; IL10; MAX; MAZ; MEIS1; MYC; SP1; TCF3; TFCP2; TGIF1; TP53; VDR; ZBTB14.